erysipelas
Homo sapiens, Harmonizome dataset DISEASES Text-mining Gene-Disease Association Evidence Scores

Set type: disease
Association: gene-disease associations from automated text-mining of biomedical literature
Measurement: association by text-mining

Genes (47):
- MEFV (MEFV innate immunity regulator, pyrin)
- KDELR1 (KDEL endoplasmic reticulum protein retention receptor 1)
- SPEG (striated muscle enriched protein kinase)
- LYZ (lysozyme)
- HAL (histidine ammonia-lyase)
- GUSB (glucuronidase beta)
- SGPL1 (sphingosine-1-phosphate lyase 1)
- AMBP (alpha-1-microglobulin/bikunin precursor)
- PI3 (peptidase inhibitor 3)
- C5AR1 (complement C5a receptor 1)
- CTSG (cathepsin G)
- CRP (C-reactive protein)
- ITIH4 (inter-alpha-trypsin inhibitor heavy chain 4)
- PCLAF (PCNA clamp associated factor)
- AZU1 (azurocidin 1)
- IGLL5 (immunoglobulin lambda like polypeptide 5)
- SRPX2 (sushi repeat containing protein X-linked 2)
- SUCLG2 (succinate-CoA ligase GDP-forming subunit beta)
- PIK3C2A (phosphatidylinositol-4-phosphate 3-kinase catalytic subunit type 2 alpha)
- IVL (involucrin)
- MED12 (mediator complex subunit 12)
- F12 (coagulation factor XII)
- GET4 (guided entry of tail-anchored proteins factor 4)
- SAA1 (serum amyloid A1)
- ELANE (elastase, neutrophil expressed)
- PTAFR (platelet activating factor receptor)
- ACP3 (acid phosphatase 3)
- PDPN (podoplanin)
- KNG1 (kininogen 1)
- INA (internexin neuronal intermediate filament protein alpha)
- HPX (hemopexin)
- SAA2 (serum amyloid A2)
- AMD1 (adenosylmethionine decarboxylase 1)
- EPHA4 (EPH receptor A4)
- CCNE1 (cyclin E1)
- DSG1 (desmoglein 1)
- CD79A (CD79a molecule)
- WDFY2 (WD repeat and FYVE domain containing 2)
- IL1RN (interleukin 1 receptor antagonist)
- CFP (complement factor properdin)
- PRTN3 (proteinase 3)
- MICA (MHC class I polypeptide-related sequence A)
- FN1 (fibronectin 1)
- KRT18 (keratin 18)
- SERPINB1 (serpin family B member 1)
- SERPINA1 (serpin family A member 1)
- AGTR1 (angiotensin II receptor type 1)
